Organism: Mus musculus
Source: DoRothEA, low-confidence levels D and E
Confidence scale: A (highest, curated) to E (lowest, predicted from motifs or co-expression)

Confidence E, positive mode of regulation (839):
Anln, Tfeb, Slitrk1, Gjc2, Treml2, Pnoc, Trim47, Ltbp3, Ralgapa2, Fxyd7, Pak3, Slc6a9, Scgb3a1, Bbs9, Robo3, Lgals1, Cx3cl1, Plppr1, Lmbr1, Lrba, Emp3, Dbn1, Actr3b, Slc35a4, Ptgds,
D630003M21Rik, Or51f1e, Slc18a1, Tmem70, Trpm1, Chn2, Tcea2, Traf4, C2cd4c, Nudt7, Iffo1, Gpr37l1, Col28a1, Baz2b, Dclre1c, Map4k4, Cavin1, Dhx9, Adamts14, Rem1, Adgrb1, Lsmem2, Sema7a, Atxn7l1, Cdca7l,
Rbmxl2, Npy, Tafa5, Ropn1, Kdm8, Col6a1, Klc1, 4930544D05Rik, Dusp15, Ptger1, Chst10, Prss53, Kank1, D7Ertd443e, Adamts19, Gxylt2, Rnft2, Nes, Atp6v1c2, Mrgpra2a, Arhgap20, Snapc5, Ano8, Paqr6, Syngr3,
Ddx19b, Slc45a1, Arhgdig, Ncstn, Pou3f1, Got1l1, Micall2, Snca, Elf1, Il36rn, Fxyd1, Serpinb9e, Ywhaz, Mag, Sema6a, Tmod2, Tll2, Ruvbl1, Mmp17, Cers1, Afap1l2, Rab6b, Limch1, Mgat3, Il18r1,
Aifm2, Pea15a, Megf6, Ddah2, Apc, Psmd1, Nckap1l, Rcn3, Mrgprb1, Cav2, Lrrc75b, Tmprss15, Prmt2, Sipa1, Ctps1, Sparc, Adamts10, Cbarp, Prr29, Plekha7, Mrgprb4, Zfp946, Creld2, Prkd3, Gpr173,
St6galnac5, Serpinb9, Casp7, Pdzd4, Gpr17, P3h1, Pou6f1, Apbb1ip, Bach1, Rnf112, Flt4, Trim33, Cntnap4, Lgr6, Rassf8, Phactr1, Rgs11, 1810030O07Rik, Plekhg2, Zfp536, Stac2, Pdlim7, Rabgap1, Memo1, Or6n2,
Ssxb6, Reep2, Klk1b5, Ltbp4, Eif4g3, Sdc2, Or13c3, Serpinb9g, Herc4, Rtn4r, Klk1b8, Csf3r, Zfp993, Ifna7, B4galnt4, Syt17, Rragc, Chrd, Rev1, Tenm4, Cav1, Map4k2, Wdr5, Nab2, Kcnk5,
Eny2, Galnt17, Trim3, Mrgpra3, Emilin3, Klk1, Phlda3, Meox1, Cited2, Numbl, Tmem132a, Tmtc1, Olfm2, Gap43, Ifnab, Ttyh1, Mrgprx1, Fa2h, Dennd2a, Rfxank, Prdm16, Cpeb1, Ccp110, Kirrel3, Or6c76b,
Tmprss12, Rasgef1c, Slc22a17, Mon2, Ambra1, Trpm3, Prmt9, Sptbn4, Tab2, Cul1, Ankrd13d, Tmem121, Fam219a, Il1rl1, Stk32a, Btbd7, Cimip2c, Lman1l, Zbtb49, Nim1k, Xrra1, Trim29, Rabl3, Scarf2, Esrrg,
Or51f1d, Npy2r, Nsd3, Rbbp8, Rarres2, Pcdhga2, Klk1b9, Cdh15, Matn2, Zfp236, Col9a2, Itih3, Stambpl1, Aldh8a1, Begain, Ano1, Eeig1, Cfd, Polr2f, Ccdc62, Eva1b, Gcnt4, Extl1, Ntm, Chadl,
Erf, Clip2, Nbl1, D430041D05Rik, Ssxb9, Ssxb10, Trib3, Ifna15, Nrxn2, Itga4, Stmn3, Klk1b24, Zfp467, App, Gdi1, Tvp23a, Klhl35, Ifna9, Miso1, Fbxo2, Lipc, Hif3a, Gzma, Madd, Arhgef10,
Cdh19, Klk1b11, Wwp1, Apbb3, Jakmip2, Lgi4, Tex10, Sema3b, Pcsk1n, Mex3a, Nrxn1, Astn2, Ptpn1, Armc2, Ralgapb, Me3, Cramp1, Ddx39a, B3gat1, Plpp2, Slit1, Ncs1, Ccl7, Hmgb4, P3h3,
Zbtb46, Limd2, Cntn2, Resp18, Ampd3, Fez1, Ptch2, Zcchc13, Adgb, Dgat2l6, Zfp980, Prpf4b, Tspan4, Txnrd1, Trim38, Grik3, Col9a1, Rhbdl3, Spmip5, Slc24a4, Pdlim3, Nudt15, Gpsm1, Bcas3, Ngfr,
Xrn1, Plcl2, Cpn1, Thap3, Slitrk5, Mycbp2, Pcdhga12, Tm4sf1, Srgap1, Mrgprx2, L1cam, Gdf1, Adam23, Phf8, Aldh1a2, Pdlim4, Zfp994, Klf5, Pla2g4a, Sulf1, Tspan6, Efr3b, Ctnna2, Fam43b, Cmtm3,
Klhl3, Coxfa4l2, Srrm3, Arap3, Wtip, Fam135b, Arhgef11, Ppic, Myo5a, Gli2, Pacs2, Met, Atp6v0e2, Tecrl, Cacna1c, Plp1, Mapk11, Lrp2bp, Pdgfa, Capn2, Lst1, Ager, Rnf166, Tedc1, Mrgpra2b,
Scgb3a2, Npdc1, Mmp20, Ssxb5, Pcbp4, Gpm6b, Prr7, Cyp27a1, Fhl3, Pom121, Ncoa7, Plxnb3, Olig1, Spire1, Akap19, Abl2, Ccdc172, Tinagl1, Gabbr1, Klk1b3, Cpap, Mrgprb5, Serpinb9d, Msc, Synpo2,
Sgcd, Fryl, Mex3d, Kif1a, Dars1, Spic, Atm, Ifna1, Zfp990, Ifna2, Zfp820, Ppfia2, Tmem71, Lpar4, Cst11, Zfp365, Uggt2, Erbb3, Or5m9b, Hepacam, Adamts7, B4galnt1, Cadm3, Or2a12, Il22,
Nubpl, AW551984, Pdgfb, Zfp947, Entpd1, Zfp989, Zfp944, Trpv1, Sgk3, Prx, Ssxb8, Tmem52b, Art3, Col16a1, Ache, Tnfrsf25, Gal3st1, 4930503L19Rik, Mcm8, Slc4a5, Pdc, Nipal2, Mtmr6, Vwa1, Zfp943,
Spock3, Lims2, Foxd3, Sap130, Serpinb9h, Tppp, H2bc14, Palm, Dcc, Ubap2l, Zfp991, Unc13c, Kcnk12, Cercam, Ptprf, Gak, Ifna5, Itgb6, Ddx19a, Robo1, Tmprss5, Eif2s2, Plppr2, Prr5, Pkp4,
Ncoa1, Rgs7, Pmepa1, Atp9b, Kcna2, Oxct1, Ifna6, Ubr5, Fer1l5, Ipo8, Serpinb9b, Tmprss3, Ifna11, Abca2, Tubb2b, Insc, Mbip, Lsp1, Acsm2, Tmc6, Ccdc149, Zfp988, Slc40a1, Arhgap24, Zfp987,
Ints13, Inafm1, Myrip, Nyap1, Ano9, Klhl6, Fnbp1, Rps6, Mrgprb3, Ube3a, Zfp945, Ifna4, Vwa5b1, Pole2, Vwa5a, Meltf, Pi16, Spindoc, Lingo2, Adamts8, Atl3, Dlx1, Fmnl3, Cntrl, Mrgprb8,
Adamtsl5, Numb, Nadk2, Asf1a, Ano3, Zfp984, Ssxa1, Rbm38, Zfp534, Large1, Tsc22d1, Cma1, Dock9, Mfap2, Gas7, Lnx1, Wdr93, Spink2, Rex2, Ccdc160, Ifna16, Cygb, Dusp8, Capn3, Nsmf,
Lmx1b, Ssu2, Itgb4, Fam81a, Ssxb13, Sec14l1, Arhgap11a, Lfng, Nrn1, Guk1, Gcgr, Ankrd13b, Serpinb9f, Ssxb1, Pnma5, Entpd2, Phf19, Ugt8a, Snorc, Slc27a6, Serpinb9c, Ehbp1, Tstd2, Casp12, Kdm2a,
Foxc2, Efemp2, Wdr59, Emid1, Klk1b26, Kcnq4, Slc35f1, Scn7a, Dact3, Padi2, Clrn2, Lcat, Map7d2, Or51f1, Vps45, Slc7a8, Megf10, Gldn, Bkgd, Or8d4, Il22b, Ssx2ip, Gtf3c3, Gcfc2, Gfra3,
Crip2, Syne1, Faim2, Lamp5, Ephb3, Aatk, Dmac2l, Sh3tc2, Nat14, Klk1b21, Tex9, Nkain4, Rhd, Tspan11, Mal, Ehbp1l1, Prr27, Pmp2, Il34, Mrgpra4, Gnat2, Cox20, Rtkn, Shank1, Ifna12,
Ifna13, Cnrip1, Cldnd1, Etv1, Shfl, Pcolce, Nlgn3, Ak8, Akr1d1, Zfp760, Fam120a, Pcdhgb1, Bod1l, Jade2, Zfp978, N4bp2l2, Cd81, Slc5a7, Ccni, Artn, Sigirr, Usp33, Egr4, Marveld1, Arhgef40,
Cdr2l, S100b, Larp4, Mss51, Myo1b, Map2k5, Dennd1a, Zfp979, Ssh2, Or6c76, Scg5, Slc4a4, Plekhb1, Cadm4, Ifna14, Klk1b22, Cfap77, Lgmn, Igsf11, Chp2, Zfp280c, Hic1, Stim2, Kcng1, Blzf1,
Mapk8ip1, Folh1, Inpp4b, Mamld1, Mitf, Zbtb38, Klk1b27, Ptpra, Pakap, Actr5, Ttyh2, Prrt1, Gdpd5, Mmp9, Fhl1, Or5m9, Tmf1, Tshz3, Htra1, Wdr82, Zfp981, Pianp, Zswim8, Mpz, Rhbdf1,
Cpsf7, Zfp985, Rgs22, Shc4, Cdc42ep5, Atf2, Tmem151a, Pum3, Bcas1, Diablo, Tbrg4, Myo9b, Nav1, Klk1b4, Papolg, Vkorc1, Cdk18, Magi2, Brsk1, Thnsl2, Cmtm5, Klk1b16, Phldb1, Kcnma1, Prima1,
Ampd2, Atp2a3, Pmp22, Inpp5e, Frmd5, Trabd2b, Gnb3, Xkr4, Thoc2, Nrxn3, Ank2, Prr16, Hspa12a, Zdhhc20, Usp11, Afg3l2, Tmc7, Zfp942, Zscan18, Exoc3l4, Kdm1a, Slc15a3, Scml2, Epb41l2, Cdh2,
Plac9, Rfx2, Map3k4, Pms1, Cntn4, Spry4, 9330159F19Rik, Ssxb3, Sorcs1, Whrn, Cadm2, Prph2, Mrgpra6, Cdkal1, Ssxb2, Metrn, Gng2, Slitrk2, Cables1, Mrc2, Ier5l, Slc46a3, Ncmap, Ptp4a3, Plxnd1,
Aqp6, Glis2, Atrnl1, Lrrtm3, Rtf2, Stx1a, Kif5a, Ppp1r14d, Xpa, Wnt6, Chd9, Sorbs2, Lpar3, Flrt1, Tacstd2, Opn1mw, Nog, Ppara, Gng7, Tmod1, Cldn19, Zfp995, Arvcf, Loxl3, Lyl1,
Cldn23, Tcf3, Egr2, Zfp986, Fkbp10, Or52e4, Tgfb1, Pllp, Psph, Ifnb1, Kcnmb4, Iqgap2, Kank4, Zfp992, Sri, Fign, Lrrc28, Rassf1, B4galt4, Etv4, Mrgpra9, Crmp1, Mrgprb2, Itgb8, Eno2,
Fscn1, Ntrk3, Coro2b, Ndfip1, Aplf, Slc51a, Mrgpra1, Klk1b1, Tnfsf12, Vat1l, Ubr4, Phf1, Ssbp4, Arsi

Transcription factor: Sox8 (SRY (sex determining region Y)-box 8)
